GO term: acetyl-CoA hydrolase activity
Species: Aspergillus nidulans FGSC A4
Database: Gene Ontology annotations
Description: Catalysis of the reaction: acetyl-CoA + H2O = acetate + CoA + H+.
Identifier: GO:0003986
Parent terms: is a acyl-CoA hydrolase activity
Aspect: molecular function
Evidence codes: IBA biological aspect of ancestor; IEA electronic annotation

Genes annotated directly (1):
- coaT (acetyl-CoA hydrolase ACH1): enables, IBA; IEA
